Gene set: sumo2
Species: Homo sapiens
Database: Harmonizome dataset GeneRIF Biological Term Annotations
Description: small ubiquitin-like modifier 2. This gene encodes a protein that is a member of the SUMO (small ubiquitin-like modifier) protein family. It functions in a manner similar to ubiquitin in that it is bound to target proteins as part of a post-translational modification system. However, unlike ubiquitin which targets proteins for degradation, this protein is involved in a variety of cellular processes, such as nuclear transport, transcriptional regulation, apoptosis, and protein stability. It is not active until the last two amino acids of the carboxy-terminus have been cleaved off. Numerous pseudogenes have been reported for this gene. Alternate transcriptional splice variants, encoding different isoforms, have been characterized. [provided by RefSeq, Jul 2008] (NCBI Entrez Gene Database, 6613)
Set type: biological term
Association: gene-biological term associations from literature-supported statements describing functions of genes
Measurement: association by literature curation

Genes (20):
- UBA5 (ubiquitin like modifier activating enzyme 5)
- SENP1 (SUMO specific peptidase 1)
- NPM1 (nucleophosmin 1)
- NME1 (NME/NM23 nucleoside diphosphate kinase 1)
- SENP6 (SUMO specific peptidase 6)
- FOXM1 (forkhead box M1)
- SUMO2 (small ubiquitin like modifier 2)
- CENPC (centromere protein C)
- HSF1 (heat shock transcription factor 1)
- JUN (Jun proto-oncogene, AP-1 transcription factor subunit)
- SUMO1 (small ubiquitin like modifier 1)
- SUMO3 (small ubiquitin like modifier 3)
- SENP3 (SUMO specific peptidase 3)
- FOS (Fos proto-oncogene, AP-1 transcription factor subunit)
- RCOR1 (REST corepressor 1)
- RORA (RAR related orphan receptor A)
- CDKN2A (cyclin dependent kinase inhibitor 2A)
- TP63 (tumor protein p63)
- PTEN (phosphatase and tensin homolog)
- SOX6 (SRY-box transcription factor 6)
